# positive regulation of multicellular organism growth

Organism: Sus scrofa
Source: Gene Ontology annotations
Aspect: biological process
Evidence codes: IEA electronic annotation; ISS sequence or structural similarity

Any process that activates or increases the frequency, rate or extent of growth of an organism to reach its usual body size.

Genes annotated directly (3):
- GHSR (growth hormone secretagogue receptor): involved in, IEA; ISS; ISS PMID:8688086
- STAT5A (signal transducer and activator of transcription 5A): involved in, ISS
- STAT5B (signal transducer and activator of transcription 5B): involved in, ISS

Genes annotated directly: involved in, IEA (6):
- SMO (smoothened, frizzled class receptor)
- GHRHR (growth hormone releasing hormone receptor)
- VIL1 (villin 1)
- PPIB (peptidylprolyl isomerase B)
- PLS1 (plastin 1)
- EZR (ezrin)

Identifier: GO:0040018
Synonyms: positive regulation of body growth; positive regulation of body size
Parent terms: is a regulation of multicellular organism growth; is a positive regulation of developmental growth; is a positive regulation of multicellular organismal process
Regulates: positively regulates multicellular organism growth
